Phenotype: Color vision defect
Species: Homo sapiens
Database: Human Phenotype Ontology gene annotations
Description: An anomaly in the ability to discriminate between or recognize colors.
Identifier: HP:0000551
Synonyms: Abnormal color vision; Abnormal colour vision; Abnormality of color vision; Abnormality of colour vision; Colour vision defect; Disturbed color vision
Parent terms: is a Abnormality of vision
Child terms with annotated genes: Dyschromatopsia (64); Monochromacy (11); Color vision test abnormality (10)

Genes with this phenotype in their diseases (213):
- ABCA4: Retinitis pigmentosa (ORPHA:791, occasional); Stargardt disease (ORPHA:827, very frequent); Cone rod dystrophy (ORPHA:1872, frequent); 1 more
- DNM1L: Autosomal dominant optic atrophy, classic form (ORPHA:98673, frequent)
- PDE6G: Retinitis pigmentosa (ORPHA:791, occasional)
- ELOVL4: Stargardt disease (ORPHA:827, very frequent)
- PDE6A: Retinitis pigmentosa (ORPHA:791, occasional)
- NEK2 (NIMA related kinase 2): Retinitis pigmentosa (ORPHA:791, occasional)
- NPHP1: Bardet-Biedl syndrome (ORPHA:110, frequent)
- MT-ATP6: Leber hereditary optic neuropathy (ORPHA:104, occasional)
- PRPF6: Retinitis pigmentosa (ORPHA:791, occasional)
- AHR: Retinitis pigmentosa (ORPHA:791, occasional)
- AGBL5: Retinitis pigmentosa (ORPHA:791, occasional)
- RIMS1: Cone rod dystrophy (ORPHA:1872, frequent)
- PROK2: Kallmann syndrome (ORPHA:478, occasional)
- SCAPER: Bardet-Biedl syndrome (ORPHA:110, frequent); Retinitis pigmentosa (ORPHA:791, occasional)
- CACNA2D4: Cone rod dystrophy (ORPHA:1872, frequent)
- RNU6-9: Retinitis pigmentosa (ORPHA:791, occasional)
- LRAT: Retinitis pigmentosa (ORPHA:791, occasional); Severe early-childhood-onset retinal dystrophy (ORPHA:364055, frequent)
- POMGNT1: Retinitis pigmentosa (ORPHA:791, occasional)
- SCLT1: Bardet-Biedl syndrome (ORPHA:110, frequent)
- MERTK: Retinitis pigmentosa (ORPHA:791, occasional)
- SPRY4: Kallmann syndrome (ORPHA:478, occasional)
- GUCA1B: Retinitis pigmentosa (ORPHA:791, occasional)
- RP1: Retinitis pigmentosa (ORPHA:791, occasional)
- RTN4IP1: optic atrophy 10 with or without ataxia, impaired intellectual development, and seizures (OMIM:616732, 4/4)
- HGSNAT: Retinitis pigmentosa (ORPHA:791, occasional); retinitis pigmentosa 73 (OMIM:616544, 1/6)
- RDH12: Retinitis pigmentosa (ORPHA:791, occasional)
- AIPL1: Cone rod dystrophy (ORPHA:1872, frequent)
- ROM1: Retinitis pigmentosa (ORPHA:791, occasional)
- DRAM2: Cone rod dystrophy (ORPHA:1872, frequent)
- BBS9: Bardet-Biedl syndrome (ORPHA:110, frequent)
- IDH3B: Retinitis pigmentosa (ORPHA:791, occasional)
- PCARE: Retinitis pigmentosa (ORPHA:791, occasional)
- PRKN: Young-onset Parkinson disease (ORPHA:2828, occasional)
- NDNF: Kallmann syndrome (ORPHA:478, occasional)
- CEP290: Bardet-Biedl syndrome (ORPHA:110, frequent)
- DCC: Kallmann syndrome (ORPHA:478, occasional)
- CNGB1: Retinitis pigmentosa (ORPHA:791, occasional)
- CFAP410: Cone rod dystrophy (ORPHA:1872, frequent)
- CFAP418: Bardet-Biedl syndrome (ORPHA:110, frequent); Retinitis pigmentosa (ORPHA:791, occasional); Cone rod dystrophy (ORPHA:1872, frequent)
- SDCCAG8: Bardet-Biedl syndrome (ORPHA:110, frequent)
- RLBP1 (retinaldehyde binding protein 1): Retinitis pigmentosa (ORPHA:791, occasional); Bothnia retinal dystrophy (ORPHA:85128, very frequent); Newfoundland cone-rod dystrophy (OMIM:607476, 20/20)
- DHDDS: Retinitis pigmentosa (ORPHA:791, occasional)
- OFD1 (OFD1 centriole and centriolar satellite protein): Retinitis pigmentosa (ORPHA:791, occasional); retinitis pigmentosa 23 (OMIM:300424, 1/2)
- CNGA3: Cone rod dystrophy (ORPHA:1872, frequent); Achromatopsia (ORPHA:49382, very frequent)
- FGF17: Kallmann syndrome (ORPHA:478, occasional)
- REEP6: Retinitis pigmentosa (ORPHA:791, occasional)
- BBS1: Bardet-Biedl syndrome (ORPHA:110, frequent); Retinitis pigmentosa (ORPHA:791, occasional)
- BBS12: Bardet-Biedl syndrome (ORPHA:110, frequent)
- RPGR (retinitis pigmentosa GTPase regulator): Retinitis pigmentosa (ORPHA:791, occasional); Cone rod dystrophy (ORPHA:1872, frequent); Achromatopsia (ORPHA:49382, very frequent); 2 more
- GNAT2: Progressive cone dystrophy (ORPHA:1871, very frequent); Achromatopsia (ORPHA:49382, very frequent)
- RP2: Retinitis pigmentosa (ORPHA:791, occasional)
- MT-CO1: Leber hereditary optic neuropathy (ORPHA:104, occasional)
- MT-ND4: Leber hereditary optic neuropathy (ORPHA:104, occasional)
- SNRNP200: Retinitis pigmentosa (ORPHA:791, occasional)
- POC1B: Cone rod dystrophy (ORPHA:1872, frequent)
- SAG: Retinitis pigmentosa (ORPHA:791, occasional)
- COQ8B: Retinitis pigmentosa (ORPHA:791, occasional)
- OPN1LW: Cone rod dystrophy (ORPHA:1872, frequent); Blue cone monochromatism (ORPHA:16, frequent)
- BBS2: Bardet-Biedl syndrome (ORPHA:110, frequent); Retinitis pigmentosa (ORPHA:791, occasional)
- MT-ND1: Leber hereditary optic neuropathy (ORPHA:104, occasional)
- NRL: Retinitis pigmentosa (ORPHA:791, occasional)
- SAXO6: Retinitis pigmentosa (ORPHA:791, occasional)
- ARL6: Bardet-Biedl syndrome (ORPHA:110, frequent); Retinitis pigmentosa (ORPHA:791, occasional)
- DNAJC6 (DnaJ heat shock protein family (Hsp40) member C6): Young-onset Parkinson disease (ORPHA:2828, occasional)
- WDPCP: Bardet-Biedl syndrome (ORPHA:110, frequent)
- CACNA1F: X-linked cone-rod dystrophy 3 (OMIM:300476); Åland Islands eye disease (ORPHA:178333, very frequent); Cone rod dystrophy (ORPHA:1872, frequent)
- GUCA1A: Cone rod dystrophy (ORPHA:1872, frequent); Progressive cone dystrophy (ORPHA:1871, very frequent)
- MKKS: Bardet-Biedl syndrome (ORPHA:110, frequent)
- SOX10: Kallmann syndrome (ORPHA:478, occasional)
- PROM1 (prominin 1): Retinitis pigmentosa (ORPHA:791, occasional); Stargardt disease (ORPHA:827, very frequent); Cone rod dystrophy (ORPHA:1872, frequent); 1 more
- PRPF4: Retinitis pigmentosa (ORPHA:791, occasional)
- IL17RD (interleukin 17 receptor D): Kallmann syndrome (ORPHA:478, occasional)
- CDHR1: Retinitis pigmentosa (ORPHA:791, occasional); cone-rod dystrophy 15 (OMIM:613660); Cone rod dystrophy (ORPHA:1872, frequent)
- OPN1MW (opsin 1, medium wave sensitive): Cone rod dystrophy (ORPHA:1872, frequent); Blue cone monochromatism (ORPHA:16, frequent)
- ZNF513 (zinc finger protein 513): Retinitis pigmentosa (ORPHA:791, occasional)
- RGR: Retinitis pigmentosa (ORPHA:791, occasional)
- TACR3: Kallmann syndrome (ORPHA:478, occasional)
- IMPG1: Retinitis pigmentosa (ORPHA:791, occasional); Adult-onset foveomacular vitelliform dystrophy (ORPHA:99000, frequent)
- RBP3: Retinitis pigmentosa (ORPHA:791, occasional)
- IDH3A: Retinitis pigmentosa (ORPHA:791, occasional)
- MT-ND5 (mitochondrially encoded NADH dehydrogenase 5): Leber hereditary optic neuropathy (ORPHA:104, occasional)
- PARK7: Young-onset Parkinson disease (ORPHA:2828, occasional)
- TULP1: Retinitis pigmentosa (ORPHA:791, occasional); Leber congenital amaurosis 15 (OMIM:613843, 7/7)
- FGF8 (fibroblast growth factor 8): Kallmann syndrome (ORPHA:478, occasional)
- TTLL5: Cone rod dystrophy (ORPHA:1872, frequent)
- MT-ND6: Leber hereditary optic neuropathy (ORPHA:104, occasional)
- MFN2: neuropathy, hereditary motor and sensory, type 6A (OMIM:601152)
- MT-CYB: Leber hereditary optic neuropathy (ORPHA:104, occasional)
- SEMA3A: Kallmann syndrome (ORPHA:478, occasional)
- WHRN: Usher syndrome type 2 (ORPHA:231178, occasional)
- FGFR1: Kallmann syndrome (ORPHA:478, occasional)
- EMX2: Kallmann syndrome (ORPHA:478, occasional)
- UBAP1L: Zeitz-Han retinal dystrophy (OMIM:621558, 2/2); Cone rod dystrophy (ORPHA:1872, frequent)
- CFAP20: Retinitis pigmentosa (ORPHA:791, occasional)
- NR2E3: Retinitis pigmentosa (ORPHA:791, occasional)
- RHO: Retinitis pigmentosa (ORPHA:791, occasional)
- DNAJC30: Leber hereditary optic neuropathy (ORPHA:104, occasional)
- CERKL: Retinitis pigmentosa (ORPHA:791, occasional)
- FSD1L: Retinitis pigmentosa (ORPHA:791, occasional); Cone rod dystrophy (ORPHA:1872, frequent)
- MKS1: Bardet-Biedl syndrome (ORPHA:110, frequent)
- KIZ: Retinitis pigmentosa (ORPHA:791, occasional)
- RNU6-2: Retinitis pigmentosa (ORPHA:791, occasional)
- KLHL7: Retinitis pigmentosa (ORPHA:791, occasional)
- HTRA2: Young-onset Parkinson disease (ORPHA:2828, occasional)
- IFT74: Bardet-Biedl syndrome (ORPHA:110, frequent)
- TIMM8A: Mohr-Tranebjaerg syndrome (ORPHA:52368, occasional)
- TLCD3B: Cone rod dystrophy (ORPHA:1872, frequent)
- IFT27: Bardet-Biedl syndrome (ORPHA:110, frequent)
- NDUFS2: Leber hereditary optic neuropathy (ORPHA:104, occasional)
- CC2D2A: Retinitis pigmentosa (ORPHA:791, occasional)
- IMPG2: Retinitis pigmentosa (ORPHA:791, occasional); Adult-onset foveomacular vitelliform dystrophy (ORPHA:99000, frequent)
- AHI1: Retinitis pigmentosa (ORPHA:791, occasional)
- LRRK2: Young-onset Parkinson disease (ORPHA:2828, occasional)
- PRPH2: Retinitis pigmentosa (ORPHA:791, occasional); Stargardt disease (ORPHA:827, very frequent); Severe early-childhood-onset retinal dystrophy (ORPHA:364055, frequent); 2 more
- CYP4V2: Bietti crystalline dystrophy (ORPHA:41751, occasional)
- KIAA1549 (KIAA1549): Retinitis pigmentosa (ORPHA:791, occasional)
- MAK: Retinitis pigmentosa (ORPHA:791, occasional)
- PDE6B: Retinitis pigmentosa (ORPHA:791, occasional)
- CLRN1 (clarin 1): Retinitis pigmentosa (ORPHA:791, occasional)
- BEST1: Retinitis pigmentosa (ORPHA:791, occasional); Best vitelliform macular dystrophy (ORPHA:1243, frequent); Adult-onset foveomacular vitelliform dystrophy (ORPHA:99000, frequent); 1 more
- MT-ND4L: Leber hereditary optic neuropathy (ORPHA:104, occasional)
- MT-CO3: Leber hereditary optic neuropathy (ORPHA:104, occasional)
- ZNF408: Retinitis pigmentosa (ORPHA:791, occasional)
- LCA5: Severe early-childhood-onset retinal dystrophy (ORPHA:364055, frequent)
- CHD7: Kallmann syndrome (ORPHA:478, occasional)
- CEP19: Bardet-Biedl syndrome (ORPHA:110, frequent)
- GUCY2D: Cone rod dystrophy (ORPHA:1872, frequent)
- AFG3L2: optic atrophy 12 (OMIM:618977, 20/22)
- PDE6C: Progressive cone dystrophy (ORPHA:1871, very frequent); Achromatopsia (ORPHA:49382, very frequent)
- CRX: Retinitis pigmentosa (ORPHA:791, occasional); Cone rod dystrophy (ORPHA:1872, frequent); cone-rod dystrophy 2 (OMIM:120970, 7/7)
- HKDC1: Retinitis pigmentosa (ORPHA:791, occasional)
- RP9: Retinitis pigmentosa (ORPHA:791, occasional)
- ARL3: Retinitis pigmentosa (ORPHA:791, occasional)
- PODXL: Young-onset Parkinson disease (ORPHA:2828, occasional)
- MT-ND2: Leber hereditary optic neuropathy (ORPHA:104, occasional)
- VPS13C: Young-onset Parkinson disease (ORPHA:2828, occasional)
- BBS4: Bardet-Biedl syndrome (ORPHA:110, frequent)
- HS6ST1: Kallmann syndrome (ORPHA:478, occasional)
- IMPDH1: Retinitis pigmentosa (ORPHA:791, occasional)
- IFT88: Retinitis pigmentosa (ORPHA:791, occasional)
- WDR11: Kallmann syndrome (ORPHA:478, occasional)
- TOPORS: Retinitis pigmentosa (ORPHA:791, occasional)
- PDZD7: Usher syndrome type 2 (ORPHA:231178, occasional)
- SLC7A14: Retinitis pigmentosa (ORPHA:791, occasional)
- PRPF31: Retinitis pigmentosa (ORPHA:791, occasional)
- ARL2BP: Retinitis pigmentosa (ORPHA:791, occasional)
- KCNJ13: Severe early-childhood-onset retinal dystrophy (ORPHA:364055, frequent)
- DUSP6: Kallmann syndrome (ORPHA:478, occasional)
- ALDH3A2 (aldehyde dehydrogenase 3 family member A2): Sjögren-Larsson syndrome (ORPHA:816, very rare); Sjogren-Larsson syndrome (OMIM:270200, 3/6)
- ARHGEF18 (Rho/Rac guanine nucleotide exchange factor 18): Retinitis pigmentosa (ORPHA:791, occasional)
- RNU6-1: Retinitis pigmentosa (ORPHA:791, occasional)
- NMNAT1: Cone rod dystrophy (ORPHA:1872, frequent); Leber congenital amaurosis 9 (OMIM:608553, 1/11)
- SYNJ1: Young-onset Parkinson disease (ORPHA:2828, occasional)
- TMEM216: Retinitis pigmentosa (ORPHA:791, occasional)
- MTTP: Abetalipoproteinemia (ORPHA:14, frequent)
- PITPNM3: cone-rod dystrophy 5 (OMIM:600977); Cone rod dystrophy (ORPHA:1872, frequent)
- OPA1: Autosomal dominant optic atrophy, classic form (ORPHA:98673, frequent)
- SNCA: Young-onset Parkinson disease (ORPHA:2828, occasional)
- MFSD8: Cone rod dystrophy (ORPHA:1872, frequent)
- FAM161A: Retinitis pigmentosa (ORPHA:791, occasional)
- FEZF1: Kallmann syndrome (ORPHA:478, occasional)
- ANOS1: Kallmann syndrome (ORPHA:478, occasional)
- OPN1SW: blue color blindness (OMIM:190900)
- TUB: Retinitis pigmentosa (ORPHA:791, occasional)
- BBS5: Bardet-Biedl syndrome (ORPHA:110, frequent)
- TTC8: Bardet-Biedl syndrome (ORPHA:110, frequent); Retinitis pigmentosa (ORPHA:791, occasional)
- RPGRIP1 (RPGR interacting protein 1): Cone rod dystrophy (ORPHA:1872, frequent); Leber congenital amaurosis 6 (OMIM:613826, 2/8); cone-rod dystrophy 13 (OMIM:608194, 5/5)
- ADGRV1: Usher syndrome type 2 (ORPHA:231178, occasional)
- PRCD: Retinitis pigmentosa (ORPHA:791, occasional)
- RPE65: Retinitis pigmentosa (ORPHA:791, occasional); Severe early-childhood-onset retinal dystrophy (ORPHA:364055, frequent)
- BBS7: Bardet-Biedl syndrome (ORPHA:110, frequent)
- SPATA7: Retinitis pigmentosa (ORPHA:791, occasional); Severe early-childhood-onset retinal dystrophy (ORPHA:364055, frequent)
- OTX2: Severe early-childhood-onset retinal dystrophy (ORPHA:364055, frequent)
- CNNM4: Jalili syndrome (ORPHA:1873, very frequent)
- RAB28: Cone rod dystrophy (ORPHA:1872, frequent)
- PPIB (peptidylprolyl isomerase B): Autosomal dominant optic atrophy, classic form (ORPHA:98673, frequent)
- CCDC141: Kallmann syndrome (ORPHA:478, occasional)
- DHX38: Retinitis pigmentosa (ORPHA:791, occasional)
- EYS: Retinitis pigmentosa (ORPHA:791, occasional)
- LZTFL1: Bardet-Biedl syndrome (ORPHA:110, frequent)
- RNU4-2: Retinitis pigmentosa (ORPHA:791, occasional)
- PRPF8: Retinitis pigmentosa (ORPHA:791, occasional)
- HESX1: Kallmann syndrome (ORPHA:478, occasional)
- ALMS1: Severe early-childhood-onset retinal dystrophy (ORPHA:364055, frequent)
- UCHL1: Young-onset Parkinson disease (ORPHA:2828, occasional)
- CRB1: Retinitis pigmentosa (ORPHA:791, occasional)
- IFT172: Bardet-Biedl syndrome (ORPHA:110, frequent); Retinitis pigmentosa (ORPHA:791, occasional)
- BBIP1: Bardet-Biedl syndrome (ORPHA:110, frequent)
- BBS10: Bardet-Biedl syndrome (ORPHA:110, frequent)
- FLRT3: Kallmann syndrome (ORPHA:478, occasional)
- CA4: Retinitis pigmentosa (ORPHA:791, occasional)
- IFT140: Retinitis pigmentosa (ORPHA:791, occasional)
- RAX2: Cone rod dystrophy (ORPHA:1872, frequent)
- PRPF3: Retinitis pigmentosa (ORPHA:791, occasional)
- CHM: Choroideremia (ORPHA:180, occasional)
- PINK1: Young-onset Parkinson disease (ORPHA:2828, occasional)
- PROKR2: Kallmann syndrome (ORPHA:478, occasional)
- MYO7A: Usher syndrome type 2 (ORPHA:231178, occasional)
- FSCN2: Retinitis pigmentosa (ORPHA:791, occasional)
- RNU6-8 (RNA, U6 small nuclear 8): Retinitis pigmentosa (ORPHA:791, occasional)
- PDE6H (phosphodiesterase 6H): Achromatopsia (ORPHA:49382, very frequent)
- TRIM32 (tripartite motif containing 32): Bardet-Biedl syndrome (ORPHA:110, frequent)
- CNGB3: Stargardt disease (ORPHA:827, very frequent); Progressive cone dystrophy (ORPHA:1871, very frequent); Achromatopsia (ORPHA:49382, very frequent)
- CNGA1: Retinitis pigmentosa (ORPHA:791, occasional)
- USH2A: Usher syndrome type 2 (ORPHA:231178, occasional); Retinitis pigmentosa (ORPHA:791, occasional)
- UNC119: cone-rod dystrophy 24 (OMIM:620342, 1/2); Cone rod dystrophy (ORPHA:1872, frequent)
- IFT43: Retinitis pigmentosa (ORPHA:791, occasional)
- ADAM9: Cone rod dystrophy (ORPHA:1872, frequent)
- RP1L1: Retinitis pigmentosa (ORPHA:791, occasional)
- PDXK: neuropathy, hereditary motor and sensory, type VIc, with optic atrophy (OMIM:618511, 4/4)
- ATF6: Cone rod dystrophy (ORPHA:1872, frequent); Achromatopsia (ORPHA:49382, very frequent)
- SEMA4A: Retinitis pigmentosa (ORPHA:791, occasional); Cone rod dystrophy (ORPHA:1872, frequent)
- CABP4: cone-rod synaptic disorder, congenital nonprogressive (OMIM:610427, occasional); Severe early-childhood-onset retinal dystrophy (ORPHA:364055, frequent)

Genes in whose patients this phenotype was looked for and not seen (2):
- AHR : foveal hypoplasia 3 (OMIM:620958, 0/3)
- PRPH2 : vitelliform macular dystrophy 3 (OMIM:608161, 0/1)

Further genes annotated to more specific terms (21):
- ACO2 (aconitase 2)
- C1QTNF5 (C1q and TNF related 5)
- CEP78 (centrosomal protein 78)
- FA2H (fatty acid 2-hydroxylase)
- FGF14 (fibroblast growth factor 14)
- FOXC1 (forkhead box C1)
- GRK1 (G protein-coupled receptor kinase 1)
- MCAT (malonyl-CoA-acyl carrier protein transacylase)
- MECR (mitochondrial trans-2-enoyl-CoA reductase)
- MORC2 (MORC family CW-type zinc finger 2)
- MTRFR (mitochondrial translation release factor in rescue)
- NBAS (NBAS subunit of NRZ tethering complex)
- OPA3 (outer mitochondrial membrane lipid metabolism regulator OPA3)
- PAX6 (paired box 6)
- POLG (DNA polymerase gamma, catalytic subunit)
- RBP4 (retinol binding protein 4)
- RRM1 (ribonucleotide reductase catalytic subunit M1)
- TK2 (thymidine kinase 2)
- TMEM126A (transmembrane protein 126A)
- TOP3A (DNA topoisomerase III alpha)
- TRIM44 (TRIM family member 44)
